Gene set: PMC7616986-EMS181817-supplement-Supplemenatry_tables.pdf-58-DDIT3_DDIT3
Species: Homo sapiens
Database: Harmonizome dataset Rummagene Transcription Factor Associations 2026
Study: PMC7616986
Set type: transcription factor
Association: gene-transcription factor associations from automated text-mining of biomedical literature
Measurement: association by text-mining

Genes (28):
RNF149, EGFL7, SGK1, GLG1, SIPA1L3, FNDC11, STRN3, APAF1, TM9SF3, ZDHHC9, HRCT1, MED13, SLC26A3, GRHL3, ALOX5, GM2A, UBALD2, TFAP2A, SLC51B, RARA, KLF16, SLC7A11, STX3, ABHD3, NPSR1,
MAPKBP1, PCSK5, FBXO34
